Organism: Homo sapiens
Source: ChEA3 tissue library, lung
Content: genes co-expressed with the factor in samples of this tissue

Co-expressed genes (300):
LRRC69 RPSAP48 TPH1 RP11-38O23.4 RP11-44M6.3 ATAD3C GMFB HEPACAM ZNF302 RNF168 NPM1P40 ZNG1C S1PR2 CACNA1D NDUFV3 EFNA5 PRRG3 OXA1L BTBD7P1 ZNF397 GON4L NCALD BMPR1B SPG7 TNFSF13B
IDH2 STRIP2 RIPOR2 PSG2 SINHCAFP3 GPM6A ZNF121 LMOD3 KCNJ2 GDPGP1 USP8 CEBPZOS PLCE1 SHOX LRAT MAFF SLITRK4 RP11-325O24.5 LCMT2 RP4-569D19.5 DPPA4 DNASE1 ME2 PARD6B RAB12
RPS6KA6 WIPF2 DNMT3A CNNM2 SOX11 AMFR FBXL18 FAM184B PLEKHA3 AC006509.7 APOOL ZNF26 TTC28 MORC2 CXCL14 BTBD9 FOXP1 HNRNPA1P54 RNF24 RRP15 PRRT2 EYA1 KCNJ15 RNF152 GOLM2
AC255361.1 PCDHGA10 PAQR8 LIN52 PPM1K YY1P1 GSG1L STAG2 SEZ6 GJD2 GPR17 SCYL3 CD47 PPARA BTN3A2 RP11-154D6.2 SENP7 MED28 NEUROD1 CLIP1 PDZD8 WASF2 FGF23 BICC1 PDE11A
PCDH9 SLC13A5 FLVCR1 SMG1P4 MAVS YIPF4 NABP1 ZC3H8 METTL2A VRK3 CACNA1C STARD9 SKIL MLLT3 DOCK7 PAN3 RP13-93L13.2 ADAMTS7P3 ZBTB20 HYCC1 CNOT6L KIN ZNF688 TNRC6B NEGR1
FAM124A SP100 KCNJ3 RP11-848G14.5 KIAA0930 KAT7 GPR82 SPATA4 NUP214 MIX23 RP11-98J23.1 NHSL2 RP11-598O12.1 SRSF6 SAMD11P1 RP11-24B13.2 GPM6B NFASC MSX1 RP11-974F13.5 DMWD IGHVII-30-43 RAD54L2 HIF3A AP3B2
RO60 SPATA31G1 RP11-861L17.2 GUSBP9 LDB3 CHST12 NUTM2B DCD HMCN2 WDR74 PPP1R12B PLEKHM1P1 GFOD1 ZNF419 FAABTP RYR2 RPL39P29 UBE2W RP11-795J1.2 SLC25A45 MDM4 SLC25A37 TSPAN7 PDZD7 MYH7B
MYO7B RP11-301A5.2 TRIM13 NPIPB4 RP11-217O12.1 FAR2P2 SCAND2P CDH23 SENP5 AP1M1 ZNF320 AGO3 ZNF483 U51561.1 RBM22P2 RP11-351O1.3 RP11-415D17.1 PKD1 MATR3 SBK1 ABCA6 LRMDA CICP14 ZNF333 CATSPER2
RP11-611O2.6 MIXL1 ZPR1 PCSK7 ACACB FBXL20 NEK8 CICP27 NEDD9 RP11-193I22.2 MTND4LP9 INTS6 INPP5B ZNF354B CTD-2521M24.4 MARK2P8 WIPF3 CNR2 MECP2 SLC35E3 RP11-484L7.1 UBE2CP3 KLF2P4 RRN3P3 AC009060.1
SLC60A2 HS3ST1 LPAR4 APOBEC3D RNY4P13 RP3-499B10.3 AL590235.1 HEMK1 ABHD18 RP11-231P20.2 TIPE1 SLC24A2 CTD-2192J16.20 CARINH IQCN NKD1 TCEANC GABPB2 ABCA10 RP11-356O24.1 RP11-483K5.2 MYO15A MCF2L NKX3-1 CARD8
NAALADL2 DUSP28 SYNE3 MOGAT3 RASGRP3 PHLDB1 TNRC6C SYNPO2 ZNF264 ZNF506 ARID3A TAF8 ZNF568 LOC100421166 ABI2 NR6A1 GUSBP2 ZBTB25 SHROOM4 ZNF891 RLIMP1 RREB1 RGS12 TNXB RP11-403D15.1
FOXK1 UBAP1L IBA57 LPIN3 RHD RP11-1023L17.2 PLXDC1 TUBGCP4 NDUFA3P2 RP11-386I23.1 DDX3P1 ZNF414 MAST3 MORN3 NRIP2 PRKN SLC30A4 RP11-188C12.2 ZNF546 EXOSC6 DMAC2L MLANA ATP6V0A2 AC000367.1 LRCH3

Transcription factor: NEUROD2 (neuronal differentiation 2)
